Phenotype: chemical compound accumulation: increased (copper)
Species: Candida albicans SC5314
Database: Candida Genome Database phenotype annotations
Parent terms: is a chemical compound accumulation: increased

Genes whose perturbation gives this phenotype (1):
- CRP1 (Crp1p): null, homozygous diploid, classical genetics PMID:10737803
